regulation of glucose metabolic process
Rattus norvegicus, Gene Ontology annotations

Any process that modulates the rate, frequency or extent of glucose metabolism. Glucose metabolic processes are the chemical reactions and pathways involving glucose, the aldohexose gluco-hexose.

Identifier: GO:0010906
Synonyms: regulation of glucose metabolism
Parent terms: is a regulation of carbohydrate metabolic process; is a regulation of small molecule metabolic process
Regulates: regulates glucose metabolic process
Child terms with annotated genes: regulation of gluconeogenesis (67); positive regulation of glucose metabolic process (69)
Aspect: biological process
Evidence codes: IBA biological aspect of ancestor; IEA electronic annotation; IMP mutant phenotype; ISO sequence orthology; ISS sequence or structural similarity

Genes annotated directly (8):
- Nr3c1 (nuclear receptor subfamily 3, group C, member 1): involved in, IMP PMID:17292727; IEA
- Mlycd (malonyl-CoA decarboxylase): involved in, IMP PMID:15105298; IEA; ISO
- Pdk4 (pyruvate dehydrogenase kinase 4): involved in, ISS; IBA; ISO
- Bckdk (branched chain ketoacid dehydrogenase kinase): involved in, IBA
- Insr (insulin receptor): involved in, IEA
- Pdk2 (pyruvate dehydrogenase kinase 2): involved in, ISS; IBA; ISO
- Pdk1 (pyruvate dehydrogenase kinase 1): involved in, ISS; IBA; ISO
- Adora2b (adenosine A2B receptor): involved in, IMP PMID:26385692

Genes annotated directly: involved in, IEA; ISO (4):
Adipor1, Foxk1, Gnb3, Acacb

Genes annotated directly: involved in, ISO (9):
- Adipoq (adiponectin, C1Q and collagen domain containing)
- Foxk2 (forkhead box K2)
- Ncoa2 (nuclear receptor coactivator 2)
- Pdk3 (pyruvate dehydrogenase kinase 3)
- Rora (RAR-related orphan receptor A)
- Rorc (RAR-related orphan receptor C)
- Sirt1 (sirtuin 1)
- Tff3 (trefoil factor 3)
- Zfp92 (ZFP92 zinc finger protein)

Genes annotated directly: acts upstream of or within, ISO (10):
Mir143 Igfbp3 C1qtnf1 Nkx1-1 C1qtnf12 Obp2a Igfbp4 Fgl1 Zmpste24 Nfe2l1

Further genes annotated to more specific terms (92):
Acadm, Adcy10, Adra1b, Akt1, Akt2, Arpp19, Avpr1a, C1qtnf2, C1qtnf3, Cd36, Cd36l1, Clk2, Creb1, Cry1, Ctdspl2, Cyp2j4, Ddb1, Dgat2, Dgkq, Dyrk2, Ep300, Epm2aip1, Erfe, Esrrb, Fbp1,
Foxo1, Gcg, Gck, Gnmt, Gpld1, Gpt, Hif1a, Hmgb1, Hnf4a, Igf1, Igf2, Il6, Ins2, Irs1, Irs2, Kat2a, Kat2b, Lep, Lepr, LOC134486712, Mst1, Mtcl2, Mup4l1, Nln, Nnmt,
Nr0b1, Ogt, Oprm1, Pgp, Phka1, Phkb, Phkg2, Pmaip1, Ppara, Ppargc1a, Ppp1ca, Ppp1r3b, Ppp1r3e, Ppp1r3g, Ppp4r3a, Ppp4r3b, Prkaa1, Prkaca, Prkag1, Prkag2, Prkag3, Pth, Ptpn2, Ranbp2, Rgn,
Serpina12, Sesn2, Sik1, Sirt6, Sirt7, Slc25a12, Slc35b4, Slc45a3, Sorbs1, Src, Stk11, Supt20h, Tcf7l2, Tox4, Usp7, Wdr5, Zfp692
